# tumor necrosis factor receptor binding

Organism: Gallus gallus
Source: Gene Ontology annotations
Aspect: molecular function
Evidence codes: IBA biological aspect of ancestor; IEA electronic annotation

Binding to a tumor necrosis factor receptor.

Genes annotated directly (3):
- TRAF2 (TNF receptor associated factor 2): enables, IEA; IBA
- TRIM37 (tripartite motif containing 37): enables, IBA; IEA
- TRAF1 (TNF receptor associated factor 1): enables, IEA; IBA

Genes annotated directly: enables, IEA (17):
- A0A3Q2TUG5
- BRE (brain and reproductive organ-expressed (TNFRSF1A modulator))
- CD40LG (CD40 ligand)
- EDA (ectodysplasin A)
- FASLG (Fas ligand (TNF superfamily, member 6))
- LOC107053928
- SIVA1 (SIVA1 apoptosis inducing factor)
- STAT1 (signal transducer and activator of transcription 1)
- TNFSF10 (tumor necrosis factor superfamily member 10)
- TNFSF11 (tumor necrosis factor superfamily member 11)
- TNFSF13B (tumor necrosis factor superfamily member 13b)
- TNFSF15 (tumor necrosis factor superfamily member 15)
- TNFSF8 (tumor necrosis factor superfamily member 8)
- TRAF3 (TNF receptor associated factor 3)
- TRAF4 (TNF receptor associated factor 4)
- TRAF5 (TNF receptor associated factor 5)
- TRAF6 (TNF receptor associated factor 6)

Identifier: GO:0005164
Synonyms: TNF receptor binding
Parent terms: is a tumor necrosis factor receptor superfamily binding
